Organism: Dictyostelium discoideum
Source: Gene Ontology annotations
Aspect: cellular component
Evidence codes: IDA direct assay

Genes annotated directly (1):
- rab14 (Rab GTPase): part of, IDA PMID:7876348

GO term: spongiome
A cellular anatomical entity which is a network of tubules and vessicles and is part of the contractile vacuole complex. It is involved in the discharge of water externally. One of its functions is osmoregulatory.
Identifier: GO:0062160
Parent terms: is a cellular anatomical structure; part of contractile vacuole complex
